# actin-based cell projection

Organism: Mus musculus
Source: Gene Ontology annotations
Aspect: cellular component
Further genes annotated only to more specific terms: 311
Evidence codes: IBA biological aspect of ancestor; IEA electronic annotation

A cell projection supported by an assembly of actin filaments, and which lacks microtubules.

Genes annotated directly: is active in, IBA (4):
Myo15a Abi3 Abi1 Abi2

Genes annotated directly: located in, IEA (7):
- Ermn (ermin, ERM-like protein)
- Espn (espin)
- Fscn2 (fascin actin-bundling protein 2)
- Morn4 (MORN repeat containing 4)
- Nf2 (neurofibromin 2)
- Ripor2 (RHO family interacting cell polarization regulator 2)
- Src (src proto-oncogene, non-receptor tyrosine kinase)

Identifier: GO:0098858
Parent terms: is a plasma membrane bounded cell projection; part of actin cytoskeleton
Child terms with annotated genes: podosome (49); microvillus (122); filopodium (123); stereocilium (73)
